mir1908
Homo sapiens, Harmonizome dataset GeneRIF Biological Term Annotations

microRNA 1908. microRNAs (miRNAs) are short (20-24 nt) non-coding RNAs that are involved in post-transcriptional regulation of gene expression in multicellular organisms by affecting both the stability and translation of mRNAs. miRNAs are transcribed by RNA polymerase II as part of capped and polyadenylated primary transcripts (pri-miRNAs) that can be either protein-coding or non-coding. The primary transcript is cleaved by the Drosha ribonuclease III enzyme to produce an approximately 70-nt stem-loop precursor miRNA (pre-miRNA), which is further cleaved by the cytoplasmic Dicer ribonuclease to generate the mature miRNA and antisense miRNA star (miRNA*) products. The mature miRNA is incorporated into a RNA-induced silencing complex (RISC), which recognizes target mRNAs through imperfect base pairing with the miRNA and most commonly results in translational inhibition or destabilization of the target mRNA. The RefSeq represents the predicted microRNA stem-loop. [provided by RefSeq, Sep 2009] (NCBI Entrez Gene Database, 100302263)

Set type: biological term
Association: gene-biological term associations from literature-supported statements describing functions of genes
Measurement: association by literature curation

Genes (2):
MIR1908 APOE
